# RP11-291L15.2

Organism: Homo sapiens
Source: miEAA, NPInter mature

microRNAs (1):
- hsa-miR-106a-3p
